Organism: Homo sapiens
Source: Probes & Drugs

Targets (9):
- CYP2C9 (cytochrome P450 family 2 subfamily C member 9): biochemical pActivity 4.4
- KMT2A (lysine methyltransferase 2A): biochemical pActivity 4.4
- CYP2D6 (cytochrome P450 family 2 subfamily D member 6 (gene/pseudogene)): biochemical pActivity 5.1
- MAPT (microtubule associated protein tau): biochemical pActivity 4.35
- CYP2C19 (cytochrome P450 family 2 subfamily C member 19): biochemical pActivity 5.0
- RORC (RAR related orphan receptor C): biochemical pActivity 4.5
- MEN1 (menin 1): biochemical pActivity 4.4
- TP53 (tumor protein p53): biochemical pActivity 5.4
- CYP1A2 (cytochrome P450 family 1 subfamily A member 2): biochemical pActivity 4.5

Compound: DHBP dibromide
